Organism: Xenopus tropicalis
Source: Alliance of Genome Resources disease annotations
Evidence codes: IEA electronic annotation

Associated genes (10):
- LOC101733595 (protein spinster homolog 1-like): implicated via orthology, IEA based on spin (Dme)
- asah1 (N-acylsphingosine amidohydrolase (acid ceramidase) 1): implicated via orthology, IEA based on ASAH1 (Hsa)
- LOC116408759 (protein spinster homolog 1-like): implicated via orthology, IEA based on spin (Dme)
- LOC116409783 (protein spinster homolog 1-like): implicated via orthology, IEA based on spin (Dme)
- spns1 (spinster homolog 1): implicated via orthology, IEA based on spin (Dme)
- spns2 (spinster homolog 2): implicated via orthology, IEA based on spin (Dme)
- LOC101732336 (protein spinster homolog 1): implicated via orthology, IEA based on spin (Dme)
- LOC105945923 (protein spinster homolog 1-like): implicated via orthology, IEA based on spin (Dme)
- LOC116408760 (protein spinster homolog 1-like): implicated via orthology, IEA based on spin (Dme)
- LOC100487198 (protein spinster homolog 1): implicated via orthology, IEA based on spin (Dme)

Further genes annotated to more specific terms (26):
ace, agt, apoe, arsa, arsa.2, galc, gla, glb1, gm2a, hexb, LOC100494563, LOC108644461, LOC116409696, mal, naga, npc1, npc1l1, npc2, pklr, psap, sftpb, smpd1, sumf1, tnf, vdr,
XB5862139

Disease: sphingolipidosis
A lipid storage disease characterized by functional deficiencies in the enzymes needed for lysosomal degradation of sphingolipid substrates.
Identifier: DOID:1927
Synonyms: sphingolipidoses; sphingolipid storage disease; sphingolipid storage diseases
Parent terms: is a Lysosomal Storage Diseases, Nervous System; is a lipid storage disease
Child terms with annotated genes: mucosulfatidosis (1); Farber lipogranulomatosis (1); metachromatic leukodystrophy (7); Krabbe disease (2); Fabry disease (5); Niemann-Pick disease (4); Gaucher's disease (3); gangliosidosis (5); sea-blue histiocytosis (1); Sulfatidosis (8)
